Organism: Homo sapiens
Source: miEAA, NPInter mature

microRNAs (1):
- hsa-miR-1197

microRNA set: NONHSAG040294
